PRDM13 (PR/SET domain 13)
Homo sapiens, ChEA3 tissue library, colon

Content: genes co-expressed with the factor in samples of this tissue

Co-expressed genes (300):
POU3F2, LHX1, SOX2, HES6, DLX5, NXF2, NXF2B, SCGB1D2, SP9, SYT4, TENT5D, CALML3, ZIC1, OBP2B, KRT6A, HORMAD1, DLGAP1, AC023347.2, CPLX2, AQP4, H2BC14, RP11-627D16.2, KCNH8, AC012512.1, CPSF4L,
MYT1, PCDHA3, MYCN, HDGFP1, CA8, RP11-432M8.21, H3C11, NKD1, LHFPL1, H1-9P, OBP2A, RP11-432M8.19, AC119403.1, H2AC16, KREMEN1, FZD10, TYRP1, H4C14, DLL3, PCDHB3, RP1-81D8.4, CHRNB2, NME1P1, RP11-315O8.1, DNAH9,
RAP2A, GNG4, TUBB2B, H3C12, INHBB, GABRA3, SERF1AP1, SOX14, FMO6P, HTR2C, DRD2, ADAMTS18, CYCSP6, GSX1, MORC1, RP5-1059H15.1, TMSB15A, IBSP, FZD1, LPA, ATP6V0A4, FOXI1, TAGLN3, HMGN1P16, CNTN1,
ZIC4, CRMP1, FGF19, BEX5, HOXC10, AC074290.1, SCG2, H4C13, H1-5, H2AC14, SYP, SPANXC, NSG2, ALK, ID4, CSRNP3, PAX7, RPL7AP28, ASPSCR1, RP11-546B8.6, CILK1, GPR155, ADAMTS20, CNTNAP5, H2BC10,
FGF20, RP11-293G6__B.8, H3C13, DNMT3B, KCNJ9, DACT1, MAP2, PAX3, RP3-403A15.5, H2BC26, RP11-216N14.5, POU4F1, MEGF10, IGLON5, H2AC15, GSX2, SCRT1, CACNG7, SLC32A1, GDF3, XKR7, TOP2A, CAMKV, SOX3, DPYSL4,
UNCX, DCC, ZIC3, TTYH1, PHF21B, TRAPPC13P1, ACP4, DCX, TUBA1A, NKAIN4, PTF1A, LBX1, RP11-51L5.3, SCRT2, PLPPR3, PTPRZ1, NKAIN1, GPR50, FABP7, RARB, PAX6, FNDC5, H1-3, NUP155, CELF3,
FGFBP3, INSM1, CBY2, TKTL1, HES5, H2BC21, IRX1, ROBO3, BTBD17, PDZD4, ELAVL3, P2RX3, POU3F3, NES, BSN, GPC2, STMN4, SEMA5B, ESRRG, SNRPGP1, ST8SIA2, NUF2, H3C15, H3C14, LRRC4B,
SLC6A5, OXGR1, ROBO2, IRX3, NEUROG2, MAPK8IP1, LIN7A, NHLH1, KIF1A, VANGL2, FAM181A, TMEM196, MAGEL2, GAD2, ACTL6B, SEPTIN3, SPSB4, DPYSL5, CHRNA4, ERMN, ADGRA1, APLP1, SH3BP4, GPR173, GDAP1L1,
CERS1, IGFBPL1, HJURP, SDK2, BRSK1, CXorf51B, NTRK2, COPS8, CELSR2, CRYGC, ARK2C, SLC17A6, MAPK8IP2, WNT7A, RFX4, SCG3, PCDHGB1, CNTN2, GNG3, MAP6, CRYGFP, HMX3, WNT7B, CRYGEP, RHBDL3,
MLLT11, GAP43, RAB3C, MGAT5B, MEPE, MAGED4B, SLC16A12, CNTFR, SORCS3, CCDC140, PPP2R2C, KCNC1, CRYGD, CRB2, DEFA11P, H2AC20, C1GALT1C1L, MASTL, RCOR2, NUDT10, TMEM151B, GMCL1P2, H2AC21, OPRD1, MTND5P40,
SLC7A3, RASL11B, CCT5, NEUROD4, IGFL1, SLIT1, GABRG1, GRM8, TMEM198, CARS1P2, FBLL1, NCAM1, MTCL3, MEX3A, WIF1, TRAM1L1, MSI1, IGDCC3, MTUS2, MYL6BP1, KIF5C, PCDHA11, SLITRK1, CNTN5, TMPRSS5,
H2AC18, BEX1, GDF1, FSTL5, BARD1, DNER, IQCH, NCAN, SLC2A12, BMS1P10, MSH6, RP11-672A2.7, POGK, TNFRSF19, PERP, CCDC160, TARS1, LRRN1, H2BC8, SOX1, CCDC184, GPM6B, LAMP5, NKX2-1, SPAG5
